# negative regulation of insulin receptor signaling pathway (GO:0046627)

Organism: Danio rerio
Source: FishEnrichr library GO Biological Process 2018
Set type: genes annotated to a Gene Ontology biological process

Genes (11):
- cisha (cytokine inducible SH2 containing protein a)
- cishb (cytokine inducible SH2 containing protein b)
- socs3a (suppressor of cytokine signaling 3a)
- socs2 (suppressor of cytokine signaling 2)
- si:ch211-25d12
- tsc1a (TSC complex subunit 1a)
- tsc1b (TSC complex subunit 1b)
- inpp5kb (inositol polyphosphate-5-phosphatase Kb)
- socs1a (suppressor of cytokine signaling 1a)
- inpp5ka (inositol polyphosphate-5-phosphatase Ka)
- tsc2 (TSC complex subunit 2)
